Organism: Homo sapiens
Source: Harmonizome dataset JASPAR Predicted Human Transcription Factor Targets 2025
Set type: transcription factor
Association: target gene-transcription factor associations predicted using known transcription factor binding site motifs
Measurement: association by computational motif search

Genes (1159):
CLEC1B, H3C7, H4C15, SPEF1, OR4F17, CAPN13, AREG, GLYAT, OR8B4, ZKSCAN3, OR2B8, KCTD18, SPANXA2, DUSP28, OR10J5, OR13C2, RNF122, SLFN12, SLPI, MAP4K2, BCHE, OR1S2, GPRC6A, CMC4, SH2D3C,
PPAN-P2RY11, OR5M11, CD69, OR4C12, OR10AD1, CYP7A1, DLC1, TSPY10, CT45A8, ZNF561, MPG, CMKLR2, RAMACL, SLC39A13-AS1, DLL3, IL13RA2, SEC22B, GEMIN4, TGIF2LY, LGALS7B, CIMIP1, NSRP1, VPS25, RBAK-RBAKDN, EPYC,
KDM4E, RBMXL2, ARMCX5, ZNF765, WDR11, UBC, TM4SF4, OR4C5, ZPR1, TAAR5, SLC30A10, MMP14, PCDHGB3, KRTAP6-3, RANBP17, FAM81B, OR52B2, DSG4, GP2, SFI1, MYRIP, PNKD, OR6K2, H2AL3, FXR1,
KRTAP9-7, CR2, CNN1, NSMCE1, ESM1, OR8U3, ZSCAN23, CD300LD, HSFY2, MYT1L, SDCCAG8, KRTAP20-3, MMP7, BPNT1, FCAR, KRTAP9-6, TRPC5OS, SLC25A46, PPP3R1, OR6S1, OR4C46, OR13C5, PI4K2A, CT45A7, CT45A10,
OR5M9, OR2W1, ADPGK, CHRNA6, PTH2R, FAM168B, EPCAM, GABPB1, STARD5, ZSCAN22, GYPE, MECP2, LZTS1, ST20-MTHFS, PLN, IL26, ANTXR2, CDY1, UGT2B17, BTNL9, CLK4, TMEM45A, LRRC34, ZNF286A, SP8,
PKN2, CCZ1B, PTAFR, CCNB3, TGIF2LX, MAP7D1, IFITM1, POLR2H, IDS, TACR2, RGS21, GPR132, METAP1, RPS27A, SERPING1, CAPN6, YPEL4, SELENOP, RIIAD1, PHF8, TMEM202, RNASE11, KLHL4, ITLN1, SMOX,
MYCN, HOXD11, OR5M10, S100A2, PMEL, OR7A17, NME4, NKAPL, TARP, MOSPD3, IFIT5, OR5B21, SUGT1, NTS, OR10H2, CFAP107, SLC38A1, GSTA3, SPANXA1, COL17A1, PINX1, SPANXN3, SPANXD, HCAR1, ZNF212,
ATL1, GPRC5A, QRSL1, LRRC66, PAX4, LMO3, ELMO2, ZSCAN5A, TVP23C-CDRT4, OVGP1, CCDC18, CCR6, ABCB11, HTR3E, OR1C1, STMN1, LARS1, ATOSB, TM4SF18, PWP1, CRYBA1, ZNF275, CRISPLD1, CLEC4C, PHGDH,
UBE3C, SLFNL1, UGT3A1, PRSS58, SLITRK1, SULT1C4, SLC25A21, GRM3, OR56A5, MAGED4, PFDN1, HGD, EYS, SLC35G3, CYP2E1, ENAM, OR7C1, ZNF577, GSTCD, BLM, KLB, SPMIP2, ALPL, NLE1, OR4D2,
PCDHGA5, CDH19, SLC6A14, TTC36, IBTK, GORASP2, ADH7, OR10Q1, ASMT, RBM10, SMARCAD1, ZNF582, TRIM61, OR6C2, GDF10, LGSN, CARMIL1, RSPH9, TRAPPC2, EHF, SSX4, MOGAT2, OFD1, RALYL, SETDB2,
CYP2C8, OR2T2, CDC42EP3, IBSP, TAS2R20, KRTAP19-6, MAGEA11, SLTM, PLGLB2, DIDO1, MMP10, OR52I1, UEVLD, DGKQ, TTC1, IDUA, MOGAT3, OR4C13, KIF20B, SLC9C2, NCBP2, IQCK, CRISP1, TXNDC2, PCDHA6,
LRP12, APOBEC3A_B, AKR1E2, SHPRH, TMPRSS3, PRR23D2, GPX6, MARCHF7, NCBP2AS2, MISFA, AGXT, TRIM59, HMGCS2, OR11L1, SPATA31A1, GP5, LCE6A, KRTAP21-3, BLID, OR2H1, SPATA31A7, TRIM73, OR52E8, ASB17, RPLP1,
SPATA31A5, CYB5R2, PIGU, OR51B4, OR11A1, GKN1, CHURC1-FNTB, ZNF225, PNLIPRP3, TMEM94, VHL, OR1B1, SLC44A5, OR1D5, PGLYRP1, SSX2B, BMX, OR51F1, SHF, ATAT1, ZNF679, OR5I1, AKR1C4, OR1N1, LMNTD1,
POU5F1B, IL36R, UBR2, LGALS3, IGFL2, XAF1, OR51B6, PPP4R4, OR13C9, CCDC22, SLC16A9, GCNT7, CCDC70, SAMSN1, RIN3, ERVV-1, KCTD17, ANKDD1B, MNDA, CKMT1A, CKMT1B, TRABD2A, NRP2, ACSBG1, SMIM11,
PPIG, CAMSAP1, TEAD2, ALKBH3, CNTLN, GABRR3, PSKH2, NIPAL1, WDR49, DEFB107A, KIF21B, ZNF546, PTTG1IP, DKKL1, DHX8, BRD8, NUP160, RECK, TP53AIP1, FBXO39, ZNF816-ZNF321P, ARL14EP, SCN3A, ZNF217, GPR45,
TRAF3IP3, ANGPTL7, RBP1, KRTAP20-2, SNAI2, PCDHGA11, KRTAP5-2, TCEAL6, UTRN, ZFYVE26, LRRIQ4, PKN1, SLC3A2, KIF20A, CXCL9, TRAT1, MARCKSL1, PLEKHB1, WNK1, GRIA1, OLFM4, EFNA1, ZBTB45, ZNF816, MYBPC1,
USF1, COX20, FOXA1, THAP9, SYCP2L, COLEC11, LYRM1, ZNF850, ACTRT2, DDX60L, RPS12, NUBP2, CATSPER2, EEF2K, NT5C3A, NAA35, RGS20, THOC1, LAP3, TNPO2, METTL3, CCDC88C, CARM1, SLC48A1, LPIN1,
STMN4, SPCS3, AHCYL2, BEND5, FLAD1, RTL6, IRAG1, STPG4, CALHM4, RBM33-DT, CPAP, SPATA31F1, SPATA31G1, OR5D3, CFH, PRKAR2B, ILF2, TMC5, LAMB3, SERPINB6, KRTAP3-1, LGALS14, AGMO, ZFHX3, PXYLP1,
OR14J1, CFDP1, HLA-DOA, ANTXR1, MSR1, MUC7, COPS2, ZCCHC18, TACO1, SLC22A24, PPIAL4E, SYAP1, DDI2, DYNC2LI1, DLL1, SPANXN4, COL21A1, CEP350, RAB40C, PAMR1, CLIC5, SOWAHD, ZSCAN2, ABCG1, OR6X1,
OR2T10, FBXL5, PLEKHS1, PRNP, ZNF674, PCIF1, FUNDC2, GDPD1, CYP2C19, CDC42SE2, PPY, RFC3, FOXP3, CYP7B1, PSMA7, CHIA, KCTD1, GNB5, ZNF396, ZNF397, LPA, GALNT3, OR6B2, TCF3, STK32B,
TET2, ADAMTS19, OR4X2, TP53, DHX38, DCLRE1A, CSNK2A3, PRELID2, MYO1B, ZFAND6, TRUB1, CRYGS, LARP7, STX6, LGI4, KIF2B, ZGRF1, CD63, SPNS1, ZBED11, CRIM1, CRY2, COA3, RBMX, GIMAP5,
UCN2, DSG3, PEX13, AFAP1, ZNF560, DRICH1, TOMM20L, DCBLD1, TP53RK, OR4K14, GFRA2, LACC1, LIPN, MAGEB10, GPR55, USP25, LCE1D, FGD6, ZCCHC9, OR11H6, VCPKMT, RBM19, KLRC2, CDY2A, IFNA2,
COL4A1, ZNF587, OR6T1, MTCL3, MICAL3, GGTLC2, PCDHB11, NXPE1, FXYD6-FXYD2, POLR2E, ING1, DNASE2B, CCDC97, C1QTNF2, CCDC169-SOHLH2, CLDN20, THG1L, ATP2B4, PPOX, CD320, HSDL2, GDF3, MOV10L1, ZNF689, PARVG,
VSIG2, CMKLR1, TTK, BAZ1A, SPRR2D, OR9G9, MGAT4C, SPRY3, CMA1, PRPSAP2, ETFDH, FAM13C, ATP5PB, TENT2, SHFL, TRARG1, TMEM273, H2BC15, NUDT4B, ZNF606-AS1, SSU72L1, SSU72L4, CHMP1B, GALNTL6, SLC18A1,
CDC42EP1, TUBA1A, GPC5, GPC6, DCK, CTSG, ZNF510, DBR1, RBM23, CTXN2, MYCBP2, ZNF331, KLK12, TLR10, TMSB4X, RANBP3L, TMED6, TMED4, LUC7L, SCML4, PDE2A, TSLP, DDB2, OR8B12, TSKU,
ZNF701, HVCN1, FCF1, NACA2, NSD1, LETMD1, OR7G1, DES, FNIP2, SUN3, MAN2B1, OR11G2, VWC2, PTCRA, SREK1IP1, LYZL2, DNAH6, NPEPPS, GALNT5, SPINT2, SPINT4, OR10T2, SPARC, WFDC11, TRAF7,
OR5A2, MIXL1, ANKRD45, FAM9B, ZNF266, STK31, OR4P4, PTCHD4, SLC39A10, RMI1, GPRIN1, ENGASE, PNOC, KLHL28, ZBTB37, F9, CPB1, SMIM7, SDF4, KCNRG, FBXO9, MUSK, NCBP1, ZNF43, RPLP0,
CDY1B, NIP7, AIFM2, NME9, AFM, AREL1, KRT20, TNKS, PCDHB4, DIS3L, UGT1A8, SPINK5, IL22RA2, MOV10, WDR83, PARP8, GCLC, CDY2B, CST11, IFNA5, TMEM144, MYBL2, SRI, CRYM, REG3G,
OR4N2, RALGPS2, LRFN4, TMEM232, TFEC, SLC35A3, SH3BP5, SMPX, NEBL, NSMCE4A, AHCYL1, OR6N2, NECTIN2, DMAC2, BUB1B-PAK6, PLPPR3, GARIN4, ZNF114, FOXN3, ANKFY1, SERPINB3, SERPINB4, IGBP1, KCTD16, LGALS16,
SPRR3, UBXN10, ATP10A, VWF, RRP8, SMIM19, ARL13A, MESP2, CHRNA1, ZNF843, EGR3, CHI3L1, BPY2C, KCNN4, TMEM139, SMR3B, NDNF, SARM1, MRPS11, HTR1E, ZSCAN16, CRYBB2, CRYBB3, SPANXN2, EXTL3,
NSUN3, LRRC43, MRPL46, ZP2, USO1, DBX1, EXOSC8, ZNF215, PRR5L, GPR42, LRRC74A, PRKAR1A, ANGEL1, GMIP, KCTD3, BANF2, LAG3, GCSAML, KRTAP9-3, SIAE, COMMD3-BMI1, SGCB, DDX53, EMCN, TDO2,
COQ3, GNG10, YY1, INSIG1, DTNA, RTN4IP1, TSSK2, ZNF518A, CD2BP2, NRROS, LYZL6, CA6, GPR22, FETUB, CACNA1D, TIAM2, EPC1, OR10A2, ABHD16A, EHD3, SARAF, SOX5, GOLGA1, PIGX, AAK1,
SNRPF, PCDHGA10, AMBP, IDO2, FAM174A, IL9, SSBP1, OR2L5, CCDC125, CCR2, TACR1, GPR83, PCDHGC4, F5, OR4A5, SEC63, GORAB, BEND3, JCAD, MYG1, MACROH2A1, NOPCHAP1, FMC1-LUC7L2, CRIPTO3, PPIAP39,
TEX50, CADPS2, OR52N4, PCNA, OPALIN, PCSK2, OR2C3, SPATA12, MYADML2, SLC25A33, IRAK1BP1, OR7A5, SLC38A3, IZUMO1R, SDR42E2, PEX11G, NACA, CRNKL1, USP11, DEFA4, EIF5AL1, FGF1, SLC4A5, ABCB1, SERPINI2,
SLCO1A2, NANOG, FAM209A, GABRR2, TRIM58, PTRH2, IL20RB, LHFPL2, MAPKBP1, KLHL5, GPR15, DHDDS, CTNNA2, IGFL1, RAB40A, CLIC6, ZSCAN9, RND3, REC8, CEACAM18, HCAR2, ZNF678, TMEM154, PDGFRL, ABHD5,
AGO1, FZD6, OR10W1, MECR, LPAR6, ADGRF1, USP17L7, MT1F, MMP1, ZNF532, PPL, TUBAL3, PDGFD, ABCD3, UQCRH, C4BPB, OR10G3, OR10G2, PADI1, ZPLD1, ANXA1, ZFYVE16, MMP12, KRT40, CALD1,
OR51I1, KRTAP9-4, TRIM64C, SMTN, NRSN2, DHRS7, SMCO3, ST8SIA1, EMC4, RXRG, TCEAL1, CLCN1, TERF2, RASSF3, TTC8, HLA-DRB1, OR2G2, KIAA2012, TNS3, PNRC2, SDF2, THRSP, TNFAIP6, ANKRD34C, CC2D2B,
GABRA2, LOC100996750, BATF, LILRB1, NCOR1, NME7, ANKHD1-EIF4EBP3, CASP4, UPB1, KRT26, BLZF1, OR4C6, SRFBP1, CXXC4, OR10V1, NANOS3, SPATA31A6, ENTHD1, OR51G1, SCG5, SUPT6H, LDHD, OR5P2, AKAP4, P2RY6,
GRXCR1, SLC35D2, PCDHA1, PCDHB10, PYDC2, FAM178B, DRAXIN, MSRB2, FASLG, OR13H1, ACE2, TOR1AIP1, LIFR, ZNF606, PPP1R17, TFF3, OR2T7, CLDN14, ZNF521, C1GALT1, NTM, GBP7, TAF11L14, TCIM, MARCHF2,
HJV, ACOD1, DHFR2, H2AC11, COXFA4, MKRN2OS, IL27, NXF2B, MYLK4, AOAH, SMIM10, AQP8, TUBA8, MRLN, ARIH1, OR4B1, ZKSCAN8, HCAR3, CYP4Z1, OR5AK2, OR2AE1, NXF3, CEACAM21, NLRP5, GALP,
OR8K5, STAP1, DEFB105A, TRIM49D2, ATG4D, ACTR8, GLRA2, OR1L4, SENP5, MORN3, CETN3, ULBP2, RPL14, KLRF1, CFTR, ARPC2, ASIC2, HNF1A, OR52E2, DDIAS, ZNF585A, TFF2, SLC1A4, ADD3, SPICP3,
FAM236C, CRTAM, DLEC1, REG1B, SMIM20, CFAP36, HLTF, PCDHGB4, CABP5, ZNF677, TECRL, AP1S2, PATE1, CLCA4, MED23, FAM227A, GPRASP1, KRTAP13-3, NPS, TUBG2, CBY1, CR1, MOGAT1, VRK1, PRKAB1,
HADHB, CABS1, P4HA3, SLC5A4, SOX6, ENPP3, TAS2R9, GGACT, TCF20, LIN28B, SLC35A2, ECRG4, OPN1MW3, MMAB, ADIPOR2, CYP2D7, CDRT15L2, PATE4, DNTT, HTN1, OR4A15, NAALADL2, MPV17, WFDC10B, CEP170,
CD84, C4BPA, HTN3, FOXG1, BOD1L2, ZNF268, ITIH4, FAM110A, HLA-DRB5, EDDM3B, MDFIC, HERPUD2, MEF2A, SGPP2, NBPF19, OR2A42, OR6C70, ECT2L, OR2A7, LIPF, ZNF575, COG6, NBPF6, TINAG, MS4A3,
RAB30, RBL1, HPSE, TRIR, TAFA3, ACP4, KPLCE, UFSP1, NAPEPLD, TPD52L3, OR4F29, OR4F21, CCL18, OR1E1, DRD3, FAM209B, CPA5, ATAD1, AHR, OR51V1, RAB39B, EPX, MSANTD3, CD109, DBT,
KRTAP4-2, TNFSF9, OR4D9, CDKN1B, NUDT19, ZBTB33, ZNF354C, TDRD5, SENP8, OR12D3, PCDHB9, PCDHB8, OR4F16, TMEM25, NVL, SRY, FAM3D, DDX43, ITFG1, CNTN6, MLANA, TSPAN6, SPRR2E, NHLH2, EIF2S3B,
TBXA2R, DNAJC12, DKK4, OR52L1, FAM156A, RRN3, PCDHB15, GPSM2, CIMAP1A

Set: SOX10
SRY (sex determining region Y)-box 10. This gene encodes a member of the SOX (SRY-related HMG-box) family of transcription factors involved in the regulation of embryonic development and in the determination of the cell fate. The encoded protein may act as a transcriptional activator after forming a protein complex with other proteins. This protein acts as a nucleocytoplasmic shuttle protein and is important for neural crest and peripheral nervous system development. Mutations in this gene are associated with Waardenburg-Shah and Waardenburg-Hirschsprung disease. [provided by RefSeq, Jul 2008] (NCBI Entrez Gene Database, 6663)
Link: https://ncbi.nlm.nih.gov/gene/6663
